Compound: azathioprine
Species: Homo sapiens
Database: DSigDB
Evidence: ChEMBL activity

Targets (7):
- ATAD5 (ATPase family AAA domain containing 5): Potency 205.9 nM
- CYP1A2 (cytochrome P450 family 1 subfamily A member 2)
- CYP2C19 (cytochrome P450 family 2 subfamily C member 19)
- CYP2C9 (cytochrome P450 family 2 subfamily C member 9)
- CYP2D6 (cytochrome P450 family 2 subfamily D member 6 (gene/pseudogene))
- CYP3A4 (cytochrome P450 family 3 subfamily A member 4)
- HBB (hemoglobin subunit beta): Potency 1995.26 nM; Potency 1584.9 nM; Potency 2511.9 nM; Potency 316.2 nM
